Relations of Homo sapiens CDR2L in curated interaction databases, through Pathway Commons

CDR2L interacts with ANKRD11 (IntAct/BioGRID) [PMID 32296183]; BFSP2 (IntAct/BioGRID) [PMID 28514442, 32296183, 33961781]; C1orf216 (IntAct/BioGRID) [PMID 32296183]; C4orf46 (IntAct/BioGRID) [PMID 32296183, 33961781]; CCDC102A (BioGRID) [PMID 33961781]; CCDC146 (IntAct/BioGRID) [PMID 32296183]; CCDC185 (IntAct/BioGRID) [PMID 32296183]; CCDC187 (BioGRID) [PMID 32296183]; CCHCR1 (IntAct/BioGRID) [PMID 32296183]; CDR2 (IntAct/BioGRID) [PMID 27173435, 28514442, 32296183, 33961781]; CHCHD4 (BioGRID) [PMID 33961781]; COX5B (IntAct/BioGRID) [PMID 32296183]; CUL3 (BioGRID) [PMID 35563538]; DRC12 (IntAct/BioGRID) [PMID 32296183]; DYNLL1 (BioGRID) [PMID 33961781]; DYNLL2 (BioGRID) [PMID 33961781]; EHHADH (IntAct/BioGRID) [PMID 32296183]; ELAVL1 (BioGRID) [PMID 19322201]; ELOA (IntAct/BioGRID) [PMID 32296183]; FAIM (IntAct/BioGRID) [PMID 32296183]; FAM161A (IntAct/BioGRID) [PMID 32296183]; FAM161B (IntAct/BioGRID) [PMID 32296183]; FAM86C1P (IntAct/BioGRID) [PMID 32296183]; GGPS1 (BioGRID) [PMID 33961781]; GLS (BioGRID) [PMID 33961781].
CDR2L interacts with GTF2I (BioGRID) [PMID 33961781]; HDAC4 (IntAct/BioGRID) [PMID 32296183]; HSF2BP (IntAct/BioGRID) [PMID 32296183]; INO80B (IntAct/BioGRID) [PMID 32296183]; KRT31 (IntAct/BioGRID) [PMID 32296183]; KRT8 (BioGRID) [PMID 34079125]; KRTAP13-4 (IntAct/BioGRID) [PMID 32296183]; KTN1 (BioGRID) [PMID 33961781]; KXD1 (BioGRID) [PMID 33961781]; LENG1 (IntAct/BioGRID) [PMID 32296183]; MESD (IntAct/BioGRID) [PMID 32296183]; OIP5 (IntAct/BioGRID) [PMID 32296183]; PPP1R18 (IntAct/BioGRID) [PMID 32296183]; PRPF31 (IntAct/BioGRID) [PMID 32296183]; PSME3 (IntAct/BioGRID) [PMID 32296183, 33961781]; PSME3IP1 (BioGRID) [PMID 33961781]; RASAL3 (IntAct/BioGRID) [PMID 32296183]; RASD1 (IntAct/BioGRID) [PMID 32296183]; REL (IntAct/BioGRID) [PMID 32296183]; RINT1 (IntAct/BioGRID) [PMID 32296183]; RPSA (IntAct/BioGRID) [PMID 26186194, 28514442, 33961781]; RPSA2 (BioGRID) [PMID 33961781]; RSL1D1 (IntAct/BioGRID) [PMID 30021884]; S100A2 (BioGRID) [PMID 33961781]; SAMD4B (BioGRID) [PMID 29395067].
CDR2L interacts with SCNM1 (IntAct/BioGRID) [PMID 32296183]; SFN (IntAct/BioGRID) [PMID 33961781, 36931259]; SH2D4A (IntAct/BioGRID) [PMID 32296183]; SIRT5 (BioGRID) [PMID 33961781]; SNAP29 (BioGRID) [PMID 33961781]; SPMIP6 (IntAct/BioGRID) [PMID 32296183]; SPRY1 (IntAct/BioGRID) [PMID 32296183]; SSNA1 (BioGRID) [PMID 33961781]; STX11 (IntAct/BioGRID) [PMID 32296183]; TBRG4 (IntAct/BioGRID) [PMID 32296183]; TCEANC (IntAct/BioGRID) [PMID 32296183]; TCHP (IntAct/BioGRID) [PMID 32296183]; TCP10L (IntAct/BioGRID) [PMID 32296183]; TFIP11 (IntAct/BioGRID) [PMID 32296183]; THAP12 (BioGRID) [PMID 33961781]; TOP3B (BioGRID) [PMID 35748872]; TSGA10IP (IntAct/BioGRID) [PMID 32296183]; TUBA8 (BioGRID) [PMID 32296183]; UBE2I (BioGRID) [PMID 32296183]; USP7 (BioGRID) [PMID 36243803]; WASHC1 (BioGRID) [PMID 32296183]; WHAMMP3 (BioGRID) [PMID 33961781]; YWHAB (IntAct/BioGRID) [PMID 33961781, 36931259]; YWHAE (IntAct/BioGRID) [PMID 33961781, 36931259]; YWHAG (IntAct/BioGRID) [PMID 33961781, 36931259].
CDR2L interacts with YWHAH (IntAct/BioGRID) [PMID 28514442, 33961781, 36931259]; YWHAQ (IntAct/BioGRID) [PMID 33961781, 36931259]; YWHAZ (IntAct/BioGRID) [PMID 33961781, 36931259]; ZBTB42 (IntAct/BioGRID) [PMID 32296183]; ZNF19 (IntAct/BioGRID) [PMID 32296183]; ZNF250 (IntAct/BioGRID) [PMID 32296183]; ZNF35 (IntAct/BioGRID) [PMID 32296183]; ZNF417 (IntAct/BioGRID) [PMID 32296183]; ZNF572 (IntAct/BioGRID) [PMID 32296183]; ZNF629 (IntAct/BioGRID) [PMID 32296183]; ZNF648 (IntAct/BioGRID) [PMID 32296183]; ZNF655 (IntAct/BioGRID) [PMID 32296183]; ZNF669 (IntAct/BioGRID) [PMID 32296183]; ZNF688 (IntAct/BioGRID) [PMID 32296183]; ZNF785 (BioGRID) [PMID 32296183]; ZNF80 (IntAct/BioGRID) [PMID 32296183]; ZNF835 (IntAct/BioGRID) [PMID 32296183]; ZSCAN22 (IntAct/BioGRID) [PMID 32296183]; ZSCAN23 (IntAct/BioGRID) [PMID 32296183]; ZSCAN26 (IntAct/BioGRID) [PMID 32296183].